Disease: severe intellectual disability-progressive postnatal microcephaly- midline stereotypic hand movements syndrome
Species: Homo sapiens
Database: GenCC gene-disease validity submissions
Identifier: MONDO:0018347

Genes (1):
- IQSEC2 (IQ motif and Sec7 domain ArfGEF 2): supportive (x-linked, Orphanet) PMID:23674175
